Organism: Saccharomyces cerevisiae S288C
Source: Saccharomyces Genome Database phenotype annotations (part 6 of 7)

Genes whose perturbation gives this phenotype, continued:
- SWF1 (palmitoyltransferase SWF1): null, homozygous diploid, systematic mutation set, pooled mutants subject to three cycles of growth to post-dia, 2-fold or greater decreased survival after the treatment PMID:20963216
- SNF8: null, homozygous diploid, systematic mutation set, pooled mutants subject to three cycles of growth to post-dia, 2-fold or greater decreased survival after the treatment PMID:20963216
- ARV1: null, homozygous diploid, systematic mutation set, mutant displays greatly reduced growth in rich medium after exposure to air-drying stress for one da PMID:18224659
- MGM101: null, homozygous diploid, systematic mutation set, mutant displays greatly reduced growth in rich medium after exposure to air-drying stress for one da PMID:18224659; null, homozygous diploid, systematic mutation set, pooled mutants subject to three cycles of growth to post-dia, 2-fold or greater decreased survival after the treatment PMID:20963216
- MCM16: null, homozygous diploid, systematic mutation set, pooled mutants subject to three cycles of growth to post-dia, 2-fold or greater decreased survival after the treatment PMID:20963216
- GDA1: null, homozygous diploid, systematic mutation set, pooled mutants subject to three cycles of growth to post-dia, 2-fold or greater decreased survival after the treatment PMID:20963216
- SGF29: null, homozygous diploid, systematic mutation set, mutant displays greatly reduced growth in rich medium after exposure to air-drying stress for one da PMID:18224659; null, homozygous diploid, systematic mutation set, pooled mutants subject to three cycles of growth to post-dia, 2-fold or greater decreased survival after the treatment PMID:20963216
- SAM37: null, homozygous diploid, systematic mutation set, mutant displays greatly reduced growth in rich medium after exposure to air-drying stress for one da PMID:18224659
- LIP5: null, classical genetics, cultures grown to saturation and then desiccated, decreased viability, attributed to defective respiratory growth PMID:21840858; null, systematic mutation set, cultures grown to saturation and then desiccated, decreased viability PMID:21840858
- NSR1: null, homozygous diploid, systematic mutation set, mutant displays greatly reduced growth in rich medium after exposure to air-drying stress for one da PMID:18224659
- VPS74: null, homozygous diploid, systematic mutation set, mutant displays greatly reduced growth in rich medium after exposure to air-drying stress for one da PMID:18224659; null, homozygous diploid, systematic mutation set, pooled mutants subject to three cycles of growth to post-dia, 2-fold or greater decreased survival after the treatment PMID:20963216
- RSM23: null, homozygous diploid, systematic mutation set, mutant displays greatly reduced growth in rich medium after exposure to air-drying stress for one da PMID:18224659; null, homozygous diploid, systematic mutation set, pooled mutants subject to three cycles of growth to post-dia, 2-fold or greater decreased survival after the treatment PMID:20963216
- MDY2: null, homozygous diploid, systematic mutation set, pooled mutants subject to three cycles of growth to post-dia, 2-fold or greater decreased survival after the treatment PMID:20963216
- VOA1: null, homozygous diploid, systematic mutation set, pooled mutants subject to three cycles of growth to post-dia, 2-fold or greater decreased survival after the treatment PMID:20963216
- YLR434C: null, systematic mutation set, less than 10% viability after dehydration stress PMID:22181064
- RPL8B: null, homozygous diploid, systematic mutation set, pooled mutants subject to three cycles of growth to post-dia, 2-fold or greater decreased survival after the treatment PMID:20963216
- MRM2: null, homozygous diploid, systematic mutation set, pooled mutants subject to three cycles of growth to post-dia, 2-fold or greater decreased survival after the treatment PMID:20963216
- SIN4: null, homozygous diploid, systematic mutation set, pooled mutants subject to three cycles of growth to post-dia, 2-fold or greater decreased survival after the treatment PMID:20963216
- MSS2: null, systematic mutation set, less than 10% viability after dehydration stress PMID:22181064
- YPR084W: null, homozygous diploid, systematic mutation set, pooled mutants subject to three cycles of growth to post-dia, 2-fold or greater decreased survival after the treatment PMID:20963216
- YIL067C: null, homozygous diploid, systematic mutation set, pooled mutants subject to three cycles of growth to post-dia, 2-fold or greater decreased survival after the treatment PMID:20963216
- SIP1: null, classical genetics, mutants grown to post-diauxic phase and then subject to desi, moderately affected with 35-60% survival after desiccation PMID:20963216
- FBP26: null, classical genetics, mutants grown to post-diauxic phase and then subject to desi, moderately affected with 35-60% survival after desiccation PMID:20963216; null, homozygous diploid, systematic mutation set, pooled mutants subject to three cycles of growth to post-dia, 2-fold or greater decreased survival after the treatment PMID:20963216
- SAK1: null, classical genetics, mutants grown to post-diauxic phase and then subject to desi, moderately affected with 35-60% survival after desiccation PMID:20963216; null, homozygous diploid, systematic mutation set, pooled mutants subject to three cycles of growth to post-dia, 2-fold or greater decreased survival after the treatment PMID:20963216
- YND1 (apyrase): null, homozygous diploid, systematic mutation set, pooled mutants subject to three cycles of growth to post-dia, 2-fold or greater decreased survival after the treatment PMID:20963216
- GPB2: null, homozygous diploid, systematic mutation set, pooled mutants subject to three cycles of growth to post-dia, 2-fold or greater decreased survival after the treatment PMID:20963216
- APL5: null, homozygous diploid, systematic mutation set, pooled mutants subject to three cycles of growth to post-dia, 2-fold or greater decreased survival after the treatment PMID:20963216
- CRD1: null, homozygous diploid, systematic mutation set, pooled mutants subject to three cycles of growth to post-dia, 2-fold or greater decreased survival after the treatment PMID:20963216
- ROQ1: null, homozygous diploid, systematic mutation set, pooled mutants subject to three cycles of growth to post-dia, 2-fold or greater decreased survival after the treatment PMID:20963216; null, classical genetics, desiccation at 90% RH for 14 hr PMID:21420397; null, classical genetics PMID:22442684
- ATG13: null, homozygous diploid, systematic mutation set, pooled mutants subject to three cycles of growth to post-dia, 2-fold or greater decreased survival after the treatment PMID:20963216
- PET494: null, homozygous diploid, systematic mutation set, pooled mutants subject to three cycles of growth to post-dia, 2-fold or greater decreased survival after the treatment PMID:20963216
- HSL7: null, homozygous diploid, systematic mutation set, pooled mutants subject to three cycles of growth to post-dia, 2-fold or greater decreased survival after the treatment PMID:20963216
- ADK1: null, homozygous diploid, systematic mutation set, mutant displays greatly reduced growth in rich medium after exposure to air-drying stress for one da PMID:18224659
- MON2: null, homozygous diploid, systematic mutation set, mutant displays greatly reduced growth in rich medium after exposure to air-drying stress for one da PMID:18224659
- RPL35A: null, homozygous diploid, systematic mutation set, mutant displays greatly reduced growth in rich medium after exposure to air-drying stress for one da PMID:18224659
- ACE2: null, homozygous diploid, systematic mutation set, pooled mutants subject to three cycles of growth to post-dia, 2-fold or greater decreased survival after the treatment PMID:20963216
- PTH1: null, homozygous diploid, systematic mutation set, pooled mutants subject to three cycles of growth to post-dia, 2-fold or greater decreased survival after the treatment PMID:20963216
- YME1: null, homozygous diploid, systematic mutation set, mutant displays greatly reduced growth in rich medium after exposure to air-drying stress for one da PMID:18224659; null, systematic mutation set, less than 10% viability after dehydration stress PMID:22181064
- SRF1: null, homozygous diploid, systematic mutation set, pooled mutants subject to three cycles of growth to post-dia, 2-fold or greater decreased survival after the treatment PMID:20963216; null, systematic mutation set, less than 10% viability after dehydration stress PMID:22181064
- OYE2: null, homozygous diploid, systematic mutation set, pooled mutants subject to three cycles of growth to post-dia, 2-fold or greater decreased survival after the treatment PMID:20963216
- KAR9: null, homozygous diploid, systematic mutation set, pooled mutants subject to three cycles of growth to post-dia, 2-fold or greater decreased survival after the treatment PMID:20963216
- ARF1: null, homozygous diploid, systematic mutation set, mutant displays greatly reduced growth in rich medium after exposure to air-drying stress for one da PMID:18224659
- VMA4: null, homozygous diploid, systematic mutation set, mutant displays greatly reduced growth in rich medium after exposure to air-drying stress for one da PMID:18224659
- ELO2: null, homozygous diploid, systematic mutation set, pooled mutants subject to three cycles of growth to post-dia, 2-fold or greater decreased survival after the treatment PMID:20963216
- RPS10B: null, homozygous diploid, systematic mutation set, pooled mutants subject to three cycles of growth to post-dia, 2-fold or greater decreased survival after the treatment PMID:20963216
- CYC2: null, homozygous diploid, systematic mutation set, pooled mutants subject to three cycles of growth to post-dia, 2-fold or greater decreased survival after the treatment PMID:20963216
- AEP1: null, homozygous diploid, systematic mutation set, pooled mutants subject to three cycles of growth to post-dia, 2-fold or greater decreased survival after the treatment PMID:20963216
- ATG18: null, homozygous diploid, systematic mutation set, pooled mutants subject to three cycles of growth to post-dia, 2-fold or greater decreased survival after the treatment PMID:20963216
- MDM10: null, homozygous diploid, systematic mutation set, mutant displays greatly reduced growth in rich medium after exposure to air-drying stress for one da PMID:18224659
- PFK1: null, systematic mutation set, less than 10% viability after dehydration stress PMID:22181064
- RPL16A: null, homozygous diploid, systematic mutation set, pooled mutants subject to three cycles of growth to post-dia, 2-fold or greater decreased survival after the treatment PMID:20963216
- SSN3: null, homozygous diploid, systematic mutation set, pooled mutants subject to three cycles of growth to post-dia, 2-fold or greater decreased survival after the treatment PMID:20963216
- YBR277C: null, homozygous diploid, systematic mutation set, pooled mutants subject to three cycles of growth to post-dia, 2-fold or greater decreased survival after the treatment PMID:20963216
- YOR199W: null, homozygous diploid, systematic mutation set, mutant displays greatly reduced growth in rich medium after exposure to air-drying stress for one da PMID:18224659
- FOX2: null, systematic mutation set, less than 10% viability after dehydration stress PMID:22181064
- STE20: null, systematic mutation set, less than 10% viability after dehydration stress PMID:22181064
- HXK2: null, classical genetics, mutants grown to post-diauxic phase and then subject to desi, moderately affected with 35-60% survival after desiccation PMID:20963216
- COQ10: null, homozygous diploid, systematic mutation set, pooled mutants subject to three cycles of growth to post-dia, 2-fold or greater decreased survival after the treatment PMID:20963216
- VPS45: null, homozygous diploid, systematic mutation set, mutant displays greatly reduced growth in rich medium after exposure to air-drying stress for one da PMID:18224659
- QCR7 (ubiquinol--cytochrome-c reductase subunit 7): null, homozygous diploid, systematic mutation set, pooled mutants subject to three cycles of growth to post-dia, 2-fold or greater decreased survival after the treatment PMID:20963216
- ALG3: null, homozygous diploid, systematic mutation set, pooled mutants subject to three cycles of growth to post-dia, 2-fold or greater decreased survival after the treatment PMID:20963216
- TOP3: null, homozygous diploid, systematic mutation set, mutant displays greatly reduced growth in rich medium after exposure to air-drying stress for one da PMID:18224659
- RTT109: null, homozygous diploid, systematic mutation set, mutant displays greatly reduced growth in rich medium after exposure to air-drying stress for one da PMID:18224659
- CCM1: null, homozygous diploid, systematic mutation set, pooled mutants subject to three cycles of growth to post-dia, 2-fold or greater decreased survival after the treatment PMID:20963216
- YDL114W: null, systematic mutation set, less than 10% viability after dehydration stress PMID:22181064
- PEX8: null, homozygous diploid, systematic mutation set, pooled mutants subject to three cycles of growth to post-dia, 2-fold or greater decreased survival after the treatment PMID:20963216
- SWM2: null, homozygous diploid, systematic mutation set, pooled mutants subject to three cycles of growth to post-dia, 2-fold or greater decreased survival after the treatment PMID:20963216
- VPS25: null, homozygous diploid, systematic mutation set, pooled mutants subject to three cycles of growth to post-dia, 2-fold or greater decreased survival after the treatment PMID:20963216
- TRM9: null, homozygous diploid, systematic mutation set, pooled mutants subject to three cycles of growth to post-dia, 2-fold or greater decreased survival after the treatment PMID:20963216
- UME6: null, homozygous diploid, systematic mutation set, mutant displays greatly reduced growth in rich medium after exposure to air-drying stress for one da PMID:18224659
- SGF11 (SAGA histone acetyltransferase complex subunit SGF11): null, homozygous diploid, systematic mutation set, pooled mutants subject to three cycles of growth to post-dia, 2-fold or greater decreased survival after the treatment PMID:20963216
- MNN10: null, homozygous diploid, systematic mutation set, mutant displays greatly reduced growth in rich medium after exposure to air-drying stress for one da PMID:18224659
- COG1: null, homozygous diploid, systematic mutation set, mutant displays greatly reduced growth in rich medium after exposure to air-drying stress for one da PMID:18224659
- RMD8: null, homozygous diploid, systematic mutation set, pooled mutants subject to three cycles of growth to post-dia, 2-fold or greater decreased survival after the treatment PMID:20963216
- ATG23: null, homozygous diploid, systematic mutation set, pooled mutants subject to three cycles of growth to post-dia, 2-fold or greater decreased survival after the treatment PMID:20963216
- RSM24: null, systematic mutation set, less than 10% viability after dehydration stress PMID:22181064
- UAF30: null, homozygous diploid, systematic mutation set, mutant displays greatly reduced growth in rich medium after exposure to air-drying stress for one da PMID:18224659
- DBR1 (RNA lariat debranching enzyme): null, homozygous diploid, systematic mutation set, pooled mutants subject to three cycles of growth to post-dia, 2-fold or greater decreased survival after the treatment PMID:20963216
- DMO1: null, homozygous diploid, systematic mutation set, mutant displays greatly reduced growth in rich medium after exposure to air-drying stress for one da PMID:18224659; null, homozygous diploid, systematic mutation set, pooled mutants subject to three cycles of growth to post-dia, 2-fold or greater decreased survival after the treatment PMID:20963216
- YLR358C: null, homozygous diploid, systematic mutation set, mutant displays greatly reduced growth in rich medium after exposure to air-drying stress for one da PMID:18224659
- RTT107: null, homozygous diploid, systematic mutation set, pooled mutants subject to three cycles of growth to post-dia, 2-fold or greater decreased survival after the treatment PMID:20963216
- URA4: null, homozygous diploid, systematic mutation set, pooled mutants subject to three cycles of growth to post-dia, 2-fold or greater decreased survival after the treatment PMID:20963216
- FUI1: null, homozygous diploid, systematic mutation set, pooled mutants subject to three cycles of growth to post-dia, 2-fold or greater decreased survival after the treatment PMID:20963216
- YLR232W: null, homozygous diploid, systematic mutation set, pooled mutants subject to three cycles of growth to post-dia, 2-fold or greater decreased survival after the treatment PMID:20963216
- RPL27A (60S ribosomal protein eL27 RPL27A): null, homozygous diploid, systematic mutation set, mutant displays greatly reduced growth in rich medium after exposure to air-drying stress for one da PMID:18224659
- PER1 (Per1p): null, homozygous diploid, systematic mutation set, mutant displays greatly reduced growth in rich medium after exposure to air-drying stress for one da PMID:18224659
- CBP3: null, homozygous diploid, systematic mutation set, pooled mutants subject to three cycles of growth to post-dia, 2-fold or greater decreased survival after the treatment PMID:20963216
- YCL046W: null, homozygous diploid, systematic mutation set, mutant displays greatly reduced growth in rich medium after exposure to air-drying stress for one da PMID:18224659
- PIM1: null, homozygous diploid, systematic mutation set, pooled mutants subject to three cycles of growth to post-dia, 2-fold or greater decreased survival after the treatment PMID:20963216
- VTC4 (Vtc4p): null, homozygous diploid, systematic mutation set, pooled mutants subject to three cycles of growth to post-dia, 2-fold or greater decreased survival after the treatment PMID:20963216
- RTG1: null, homozygous diploid, systematic mutation set, pooled mutants subject to three cycles of growth to post-dia, 2-fold or greater decreased survival after the treatment PMID:20963216
- MRPS16: null, homozygous diploid, systematic mutation set, pooled mutants subject to three cycles of growth to post-dia, 2-fold or greater decreased survival after the treatment PMID:20963216
- RPL29: null, systematic mutation set, less than 10% viability after dehydration stress PMID:22181064
- UBP2: null, homozygous diploid, systematic mutation set, pooled mutants subject to three cycles of growth to post-dia, 2-fold or greater decreased survival after the treatment PMID:20963216
- RBK1: null, homozygous diploid, systematic mutation set, pooled mutants subject to three cycles of growth to post-dia, 2-fold or greater decreased survival after the treatment PMID:20963216
- PMT5: null, systematic mutation set, less than 10% viability after dehydration stress PMID:22181064
- YPR050C: null, homozygous diploid, systematic mutation set, pooled mutants subject to three cycles of growth to post-dia, 2-fold or greater decreased survival after the treatment PMID:20963216
- RIF2: null, systematic mutation set, less than 10% viability after dehydration stress PMID:22181064
- BUD27: null, homozygous diploid, systematic mutation set, mutant displays greatly reduced growth in rich medium after exposure to air-drying stress for one da PMID:18224659
- SLM6: null, homozygous diploid, systematic mutation set, mutant displays greatly reduced growth in rich medium after exposure to air-drying stress for one da PMID:18224659
- IMP21: null, homozygous diploid, systematic mutation set, pooled mutants subject to three cycles of growth to post-dia, 2-fold or greater decreased survival after the treatment PMID:20963216
- MSC6: null, homozygous diploid, systematic mutation set, pooled mutants subject to three cycles of growth to post-dia, 2-fold or greater decreased survival after the treatment PMID:20963216
- YNL120C: null, homozygous diploid, systematic mutation set, pooled mutants subject to three cycles of growth to post-dia, 2-fold or greater decreased survival after the treatment PMID:20963216
- MRS1 (Mrs1p): null, homozygous diploid, systematic mutation set, pooled mutants subject to three cycles of growth to post-dia, 2-fold or greater decreased survival after the treatment PMID:20963216; null, systematic mutation set, less than 10% viability after dehydration stress PMID:22181064
- HIR3: null, homozygous diploid, systematic mutation set, pooled mutants subject to three cycles of growth to post-dia, 2-fold or greater decreased survival after the treatment PMID:20963216
- RCF1: null, homozygous diploid, systematic mutation set, pooled mutants subject to three cycles of growth to post-dia, 2-fold or greater decreased survival after the treatment PMID:20963216
- GLT1 (glutamate synthase (NADH)): null, homozygous diploid, systematic mutation set, mutant displays greatly reduced growth in rich medium after exposure to air-drying stress for one da PMID:18224659
- ATG2: null, homozygous diploid, systematic mutation set, pooled mutants subject to three cycles of growth to post-dia, 2-fold or greater decreased survival after the treatment PMID:20963216
- MDM38: null, homozygous diploid, systematic mutation set, pooled mutants subject to three cycles of growth to post-dia, 2-fold or greater decreased survival after the treatment PMID:20963216
- YEN1: null, homozygous diploid, systematic mutation set, pooled mutants subject to three cycles of growth to post-dia, 2-fold or greater decreased survival after the treatment PMID:20963216
- RAS2: null, classical genetics, mutants grown to post-diauxic phase and then subject to desi, severely affected with 10-34% survival after desiccation PMID:20963216; null, homozygous diploid, systematic mutation set, pooled mutants subject to three cycles of growth to post-dia, 2-fold or greater decreased survival after the treatment PMID:20963216
- SAC3: null, homozygous diploid, systematic mutation set, mutant displays greatly reduced growth in rich medium after exposure to air-drying stress for one da PMID:18224659
- RRT12: null, homozygous diploid, systematic mutation set, pooled mutants subject to three cycles of growth to post-dia, 2-fold or greater decreased survival after the treatment PMID:20963216; null, systematic mutation set, less than 10% viability after dehydration stress PMID:22181064
- HFA1 (acetyl-CoA carboxylase HFA1): null, homozygous diploid, systematic mutation set, pooled mutants subject to three cycles of growth to post-dia, 2-fold or greater decreased survival after the treatment PMID:20963216
- CCZ1: null, homozygous diploid, systematic mutation set, pooled mutants subject to three cycles of growth to post-dia, 2-fold or greater decreased survival after the treatment PMID:20963216
- RPA49: null, systematic mutation set, less than 10% viability after dehydration stress PMID:22181064
- MSS51: null, homozygous diploid, systematic mutation set, pooled mutants subject to three cycles of growth to post-dia, 2-fold or greater decreased survival after the treatment PMID:20963216
- YHL005C: null, homozygous diploid, systematic mutation set, pooled mutants subject to three cycles of growth to post-dia, 2-fold or greater decreased survival after the treatment PMID:20963216
- MRH4: null, homozygous diploid, systematic mutation set, pooled mutants subject to three cycles of growth to post-dia, 2-fold or greater decreased survival after the treatment PMID:20963216
- ECM33: null, homozygous diploid, systematic mutation set, mutant displays greatly reduced growth in rich medium after exposure to air-drying stress for one da PMID:18224659
- MBP1: null, systematic mutation set, less than 10% viability after dehydration stress PMID:22181064
- BUD22: null, homozygous diploid, systematic mutation set, mutant displays greatly reduced growth in rich medium after exposure to air-drying stress for one da PMID:18224659
- MRPL23: null, homozygous diploid, systematic mutation set, pooled mutants subject to three cycles of growth to post-dia, 2-fold or greater decreased survival after the treatment PMID:20963216; null, systematic mutation set, less than 10% viability after dehydration stress PMID:22181064
- ATG12 (Atg12p): null, homozygous diploid, systematic mutation set, pooled mutants subject to three cycles of growth to post-dia, 2-fold or greater decreased survival after the treatment PMID:20963216
- CAT8: null, classical genetics, mutants grown to post-diauxic phase and then subject to desi, severely affected with 10-34% survival after desiccation PMID:20963216; null, homozygous diploid, systematic mutation set, pooled mutants subject to three cycles of growth to post-dia, 2-fold or greater decreased survival after the treatment PMID:20963216
- GLN3: null, homozygous diploid, systematic mutation set, pooled mutants subject to three cycles of growth to post-dia, 2-fold or greater decreased survival after the treatment PMID:20963216
- DIA4: null, homozygous diploid, systematic mutation set, mutant displays greatly reduced growth in rich medium after exposure to air-drying stress for one da PMID:18224659; null, systematic mutation set, less than 10% viability after dehydration stress PMID:22181064
- YBL083C: null, homozygous diploid, systematic mutation set, mutant displays greatly reduced growth in rich medium after exposure to air-drying stress for one da PMID:18224659; null, homozygous diploid, systematic mutation set, pooled mutants subject to three cycles of growth to post-dia, 2-fold or greater decreased survival after the treatment PMID:20963216
- VMA10: null, homozygous diploid, systematic mutation set, mutant displays greatly reduced growth in rich medium after exposure to air-drying stress for one da PMID:18224659; null, systematic mutation set, less than 10% viability after dehydration stress PMID:22181064
- MRC1: null, homozygous diploid, systematic mutation set, mutant displays greatly reduced growth in rich medium after exposure to air-drying stress for one da PMID:18224659
- SCP160: null, homozygous diploid, systematic mutation set, pooled mutants subject to three cycles of growth to post-dia, 2-fold or greater decreased survival after the treatment PMID:20963216
- YOR331C: null, homozygous diploid, systematic mutation set, mutant displays greatly reduced growth in rich medium after exposure to air-drying stress for one da PMID:18224659
- IMP1: null, homozygous diploid, systematic mutation set, pooled mutants subject to three cycles of growth to post-dia, 2-fold or greater decreased survival after the treatment PMID:20963216
- PET130: null, homozygous diploid, systematic mutation set, mutant displays greatly reduced growth in rich medium after exposure to air-drying stress for one da PMID:18224659; null, homozygous diploid, systematic mutation set, pooled mutants subject to three cycles of growth to post-dia, 2-fold or greater decreased survival after the treatment PMID:20963216
- HNM1: null, classical genetics, mutants grown to post-diauxic phase and then subject to desi, moderately affected with 35-60% survival after desiccation PMID:20963216
- SLX9: null, homozygous diploid, systematic mutation set, pooled mutants subject to three cycles of growth to post-dia, 2-fold or greater decreased survival after the treatment PMID:20963216
- LEO1: null, homozygous diploid, systematic mutation set, pooled mutants subject to three cycles of growth to post-dia, 2-fold or greater decreased survival after the treatment PMID:20963216
- COQ2: null, homozygous diploid, systematic mutation set, pooled mutants subject to three cycles of growth to post-dia, 2-fold or greater decreased survival after the treatment PMID:20963216
- VMA7: null, homozygous diploid, systematic mutation set, mutant displays greatly reduced growth in rich medium after exposure to air-drying stress for one da PMID:18224659
- COR1: null, homozygous diploid, systematic mutation set, pooled mutants subject to three cycles of growth to post-dia, 2-fold or greater decreased survival after the treatment PMID:20963216; null, systematic mutation set, less than 10% viability after dehydration stress PMID:22181064

Phenotype: desiccation resistance: decreased
The level of resistance to air-drying or desiccation stress.
Child terms with annotated genes: desiccation resistance: decreased (sirolimus) (1); desiccation resistance: decreased (potassium chloride) (1)
